Gene list: BMS1
Organism: Saccharomyces cerevisiae
Source: YeastEnrichr library PPI Hubs BioGRID 2018
Set type: interaction partners of the named gene

Genes (103):
- BCK1 (mitogen-activated protein kinase kinase kinase BCK1)
- BFR2 (rRNA-processing protein BFR2)
- BMS1 (GTPase BMS1)
- BRX1 (ribosome biogenesis protein BRX1)
- BUD21 (Bud21p)
- BUD27 (prefoldin-like protein)
- BUL2 (ubiquitin-ubiquitin ligase BUL2)
- CCR4 (CCR4-NOT core exoribonuclease subunit CCR4)
- CDC14 (phosphoprotein phosphatase CDC14)
- CIR1 (Cir1p)
- COY1 (CCAAT displacement transcription factor COY1)
- CSE4 (centromeric DNA-binding histone H3-like protein CSE4)
- DBP2 (DEAD-box ATP-dependent RNA helicase DBP2)
- DHH1 (DExD/H-box ATP-dependent RNA helicase DHH1)
- DIA2 (DNA-binding SCF ubiquitin ligase subunit DIA2)
- DIP2 (snoRNA-binding rRNA-processing protein DIP2)
- DSN1 (MIND complex subunit DSN1)
- ECM16 (ATP-dependent RNA helicase ECM16)
- ECM29 (Ecm29p)
- ENP1 (snoRNA-binding rRNA-processing protein ENP1)
- ENP2 (ribosome biosynthesis protein ENP2)
- ESF2 (RNA-binding ATPase activator ESF2)
- FAF1 (Faf1p)
- FPR3 (peptidylprolyl isomerase FPR3)
- GDT1 (putative ribosome biosynthesis protein GDT1)
- GIS1 (histone demethylase GIS1)
- GIS2 (mRNA-binding translational activator GIS2)
- HAS1 (ATP-dependent RNA helicase HAS1)
- HHF1 (histone H4)
- HHF2 (histone H4)
- HHT1 (histone H3)
- HHT2 (histone H3)
- HSP78 (chaperone ATPase HSP78)
- HTA2 (histone H2A)
- IMP4 (snoRNA-binding rRNA-processing protein IMP4)
- ISW1 (chromatin-remodeling ATPase ISW1)
- KRE33 (ribosome biosynthesis protein KRE33)
- KRR1 (ribosome biosynthesis protein KRR1)
- KSP1 (putative serine/threonine protein kinase KSP1)
- MAK21 (RNA-binding ribosome biosynthesis protein MAK21)
- MPP10 (rRNA-processing protein MPP10)
- MPT5 (Mpt5p)
- MRD1 (RNA-binding ribosome biosynthesis protein MRD1)
- MRT4 (ribosome assembly factor MRT4)
- MYO1 (myosin 1)
- NAB2 (mRNA-binding protein NAB2)
- NAN1 (Nan1p)
- NOC4 (ribosome biosynthesis protein NOC4)
- NOP1 (rRNA methyltransferase NOP1)
- NOP14 (snoRNA-binding rRNA-processing protein NOP14)
- NOP2 (rRNA (cytosine-C5-)-methyltransferase NOP2)
- NOP53 (Nop53p)
- NOP58 (RNA-processing protein NOP58)
- NOP6 (Nop6p)
- NOP9 (RNA-binding RNA processing protein NOP9)
- NUP116 (FG-nucleoporin NUP116)
- PAT1 (deadenylation-dependent mRNA-decapping factor PAT1)
- PRP43 (DEAH-box ATP-dependent RNA helicase PRP43)
- PWP2 (snoRNA-binding rRNA-processing protein PWP2)
- RCL1 (rRNA-processing endoribonuclease)
- RDN37-1 (miscRNA)
- RDN37-2 (miscRNA)
- RGR1 (Rgr1p)
- RLP7 (Rlp7p)
- RPC82 (DNA-directed RNA polymerase III subunit C82)
- RPL16A (60S ribosomal protein uL13 RPL16A)
- RPL3 (60S ribosomal protein uL3 RPL3)
- RPL4A (60S ribosomal protein uL4 RPL4A)
- RPL4B (60S ribosomal protein uL4 RPL4B)
- RPL5 (60S ribosomal protein uL18 RPL5)
- RPL8A (60S ribosomal protein eL8 RPL8A)
- RPL8B (60S ribosomal protein eL8 RPL8B)
- RPP0 (60S ribosomal protein uL10 RPP0)
- RPT6 (proteasome regulatory particle base subunit RPT6)
- RRP12 (mRNA-binding protein RRP12)
- RRP5 (Rrp5p)
- RRP9 (ribosomal RNA-processing protein RRP9)
- RVB1 (RuvB family ATP-dependent DNA helicase pontin)
- SBP1 (Sbp1p)
- SMF3 (putative divalent metal ion transporter SMF3)
- SNR17A (ncRNA)
- SNR17B (ncRNA)
- SSB1 (Hsp70 family ATPase SSB1)
- SSK22 (mitogen-activated protein kinase kinase kinase SSK22)
- STE20 (mitogen-activated protein kinase kinase kinase kinase STE20)
- TEF1 (translation elongation factor EF-1 alpha)
- TMA46 (translation machinery-associated protein TMA46)
- TSR1 (small subunit rRNA maturation protein TSR1)
- ULP2 (SUMO protease ULP2)
- UTP10 (snoRNA-binding rRNA-processing protein UTP10)
- UTP13 (U3 snoRNA-associated protein UTP13)
- UTP20 (Utp20p)
- UTP21 (rRNA-processing protein UTP21)
- UTP30 (Utp30p)
- UTP4 (small subunit rRNA maturation protein UTP4)
- UTP6 (snoRNA-binding rRNA-processing protein UTP6)
- UTP7 (Utp7p)
- UTP8 (Utp8p)
- UTP9 (Utp9p)
- VAM6 (Vam6p)
- VHS1 (putative serine/threonine protein kinase VHS1)
- YCK2 (serine/threonine protein kinase YCK2)
- YRA1 (RNA-binding protein YRA1)
